MZF1 (myeloid zinc finger 1)
Homo sapiens, ChEA3 tissue library, heart

Content: genes co-expressed with the factor in samples of this tissue

Co-expressed genes (300):
GAK, BBS1, PIP4K2B, ZBTB48, FAM193B, PCNX3, ANKS3, PI4KA, IQCE, MBD1, AAAS, MUM1, FHIP1B, FBXL12, DIDO1, ZNF783, RNF216, STRADA, ZNF862, NISCH, LENG8, PACS2, CTDSP2, TRIM3, MGRN1,
CPSF7, EXOC7, VPS39, UNK, ZNF276, ANKRD11, LUC7L, SEC16A, CTBP1, FAM193A, ZNF592, SEC24C, IGHMBP2, ANAPC5, C1orf159, MED15, NELFCD, MAPK8IP3, SUGP2, TMEM94, TFG, POM121, SMPD4, FAM229A, TMEM80,
TNPO2, TMEM198B, ARF1, MATCAP1, FBXO10, ZNF746, PRKRIP1, RAI1, CLK2, PIDD1, ASPSCR1, PCED1A, PRRC2A, OSGEP, ZCCHC14, ANKRD16, LZTR1, ATXN7L2, INTS1, CSRNP2, USP22, VRK3, ZXDC, NCKAP5L, FOXJ2,
HDAC6, RAB40C, TTLL3, PHF12, AKT2, BRF1, POM121C, EWSR1, RBM23, SUPT7L, STX16, ZSCAN22, PLXNA1, TYK2, FAM156A, PYGO2, SMG6, KLHL22, PIGQ, ATG4B, STAU1, GNAS, COQ4, TJAP1, CCDC97,
CLK3, GOLPH3, CARS2, QRICH2, MYL5, POLL, ATG13, CABIN1, ZNF692, CRTC1, GTF3C1, SRRM2, GBF1, NKIRAS2, EIF4H, DHX30, MUS81, AMBRA1, PPIP5K1, APBB3, TOP3B, OSBPL7, TUBG2, RNF4, LRCH4,
LRRC14, ZNF512B, YJU2B, MIB2, C15orf62, ERCC3, KMT2B, SMG9, DPH7, ABCA2, KLHDC4, HNRNPUL1, KCTD15, DCAKD, INPP5E, G6PC3, RUSF1, MBD6, PIP5K1A, TBC1D13, RNF31, ZNF317, POLG, PPP1R10, RGS12,
SPPL2B, INPPL1, ZNF516, IFT140, DRG2, ADAMTS13, TAF6L, ABCC10, AGPAT1, DDX42, KLC1, LRRC41, SLC12A9, MVB12B, DPAGT1, PRPF8, HDAC7, DPH1, AP2A2, MAP3K12, FBXO7, TMEM63B, VPS16, SETD1A, MEGF8,
BICRA, KCTD7, NSUN5P1, DUSP8P5, KMT5A, RECQL5, CDK5RAP3, BRPF3, TRAF3, DXO, PPIL2, TMEM198, KIFC2, CIC, FNTB, CLPTM1, NECAP1, RETREG3, FBXL14, ARRDC1, WDR59, AHSA2P, SLC66A1, GPATCH8, RHBDD2,
LMBR1L, EDC3, AREL1, OGG1, TSSK4, SUPT5H, GCN1, MYO9B, MSL1, WDR91, PIAS3, PAN2, LARP1, TPD52L2, WDR20, IP6K1, NUP188, NAXD, TBC1D20, UBA1, SAMD4B, SELENOO, ABCD4, TENT4A, ATP13A1,
REXO1, MED22, FLCN, CCDC40, NAA40, COPS7B, DAG1, PIGG, ENDOV, PILRB, CHKB, STARD3, METTL25B, TUBGCP2, QRICH1, LRP5, ADD1, USP36, CNOT3, MED26, ADCK5, DAB2IP, RBM33, GABBR1, CBFA2T2,
SIDT2, GGT7, BAG6, VAC14, GATA6, SREBF2, TAF4, ABHD12, HMGXB3, ZNF251, CDK9, BORCS8, ABL1, BAP1, HARS1, PTDSS2, CEP164, RANBP10, YTHDF1, CSNK1D, UPF3A, DDX19A, TRAPPC9, MOSPD3, ASXL1,
SCAMP2, AKAP17A, ACAP3, PPP5C, ZDHHC5, XPO7, ACIN1, TBCD, ANAPC7, CHERP, SLC35E2B, RNF34, TECPR1, COG4, PSMD3, PIP5K1C, RTL6, TSSK3, OSBP, REPIN1, TBC1D10B, RNPS1, CRKL, PIGO, DHX34
